# CLINDAMYCIN

Organism: Homo sapiens
Source: DGIdb

Targets (5):
- RPSA (ribosomal protein SA): inhibitor; ChEMBL
- MRPL36 (mitochondrial ribosomal protein L36): inhibitor; ChEMBL
- CYP3A5 (cytochrome P450 family 3 subfamily A member 5): PharmGKB
- HLA-B (major histocompatibility complex, class I, B): PharmGKB
- NR1I2 (nuclear receptor subfamily 1 group I member 2): PharmGKB
